TMEM59 (Homo sapiens): relations recorded in MSigDB transcription factor motif sets

TMEM59 has its expression controlled by ELK1; FOXD1; FOXF2; HNF1A; LEF1; MEIS1; SP1; STAT5A.